# BigH1 (Histone H1 variant BigH1)

Organism: Drosophila melanogaster
Source: TransmiR v3, ChIP-seq

Level 1: binding at a predicted promoter (8):
- dme-bantam
- dme-mir-10404
- dme-mir-184
- dme-mir-279
- dme-mir-2b-1
- dme-mir-4972
- dme-mir-7
- dme-mir-996
